Gene list: pyrin
Species: Homo sapiens
Database: Harmonizome dataset GeneRIF Biological Term Annotations
Set type: biological term
Association: gene-biological term associations from literature-supported statements describing functions of genes
Measurement: association by literature curation

Genes (21):
- SIVA1 (SIVA1 apoptosis inducing factor)
- IFI16 (interferon gamma inducible protein 16)
- NLRP1 (NLR family pyrin domain containing 1)
- IL1B (interleukin 1 beta)
- SNRNP70 (small nuclear ribonucleoprotein U1 subunit 70)
- PYDC2 (pyrin domain containing 2)
- MAPK1 (mitogen-activated protein kinase 1)
- AIM2 (absent in melanoma 2)
- CXCL8 (C-X-C motif chemokine ligand 8)
- NLRP2 (NLR family pyrin domain containing 2)
- PYCARD (PYD and CARD domain containing)
- NLRP4 (NLR family pyrin domain containing 4)
- PRDM1 (PR/SET domain 1)
- MEFV (MEFV innate immunity regulator, pyrin)
- NLRP12 (NLR family pyrin domain containing 12)
- CASP1 (caspase 1)
- CASP4 (caspase 4)
- PYDC1 (pyrin domain containing 1)
- FAF1 (Fas associated factor 1)
- NLRP3 (NLR family pyrin domain containing 3)
- PSTPIP1 (proline-serine-threonine phosphatase interacting protein 1)
